# Vitamin A embryopathy

Organism: Homo sapiens
Source: Enrichr library Rare Diseases GeneRIF Gene Lists
Set type: genes associated with a disease
Resource: https://www.ncbi.nlm.nih.gov/gene/about-generif

Genes (10):
- ERVW-1 (endogenous retrovirus group W member 1, envelope)
- BCO1 (beta-carotene oxygenase 1)
- PPARG (peroxisome proliferator activated receptor gamma)
- CYP26B1 (cytochrome P450 family 26 subfamily B member 1)
- ALDH1A2 (aldehyde dehydrogenase 1 family member A2)
- RET (ret proto-oncogene)
- RBP4 (retinol binding protein 4)
- CYP26A1 (cytochrome P450 family 26 subfamily A member 1)
- RXRA (retinoid X receptor alpha)
- PPARA (peroxisome proliferator activated receptor alpha)
